# GOBP_TRANSPOSITION

Organism: Mus musculus
Source: MSigDB 2026.2.Mm, GO biological process

transposition

Members (45):
- Apobec3 (apolipoprotein B mRNA editing enzyme, catalytic polypeptide 3)
- Asz1 (ankyrin repeat, SAM and basic leucine zipper domain containing 1)
- Btbd18 (BTB domain containing 18)
- Ddx4 (DEAD box helicase 4)
- Dnmt3a (DNA methyltransferase 3A)
- Dnmt3b (DNA methyltransferase 3B)
- Dnmt3l (DNA methyltransferase 3-like)
- Fkbp6 (FK506 binding protein 6)
- Gm52993 (predicted gene, 52993)
- L1td1 (LINE-1 type transposase domain containing 1)
- Mael (maelstrom spermatogenic transposon silencer)
- Morc1 (microrchidia 1)
- Morc2a (microrchidia 2A)
- Morc2b (microrchidia 2B)
- Mov10 (Mov10 RISC complex RNA helicase)
- Mov10l1 (Mov10 like RISC complex RNA helicase 1)
- Mphosph8 (M-phase phosphoprotein 8)
- Pgbd5 (piggyBac transposable element derived 5)
- Piwil1 (piwi-like RNA-mediated gene silencing 1)
- Piwil2 (piwi-like RNA-mediated gene silencing 2)
- Piwil4 (piwi-like RNA-mediated gene silencing 4)
- Pphln1 (periphilin 1)
- Resf1 (retroelement silencing factor 1)
- Setdb1 (SET domain, bifurcated 1)
- Sirt6 (sirtuin 6)
- Sirt7 (sirtuin 7)
- Smyd5 (SET and MYND domain containing 5)
- Spin1 (spindlin 1)
- Spocd1 (SPOC domain containing 1)
- Tasor (transcription activation suppressor)
- Tdrd1 (tudor domain containing 1)
- Tdrd12 (tudor domain containing 12)
- Tdrd5 (tudor domain containing 5)
- Tdrd9 (tudor domain containing 9)
- Tex15 (testis expressed gene 15 meiosis and synapsis associated)
- Tex19.1 (testis expressed gene 19.1)
- Tex19.2 (testis expressed gene 19.2)
- Tnrc18 (trinucleotide repeat containing 18)
- Trex1 (three prime repair exonuclease 1)
- Tut4 (terminal uridylyl transferase 4)
- Tut7 (terminal uridylyl transferase 7)
- Ubr2 (ubiquitin protein ligase E3 component n-recognin 2)
- Zfp273 (zinc finger protein 273)
- Zfp708 (zinc finger protein 708)
- Zfp92 (zinc finger protein 92)

Exact source: GO:0032196
